# nephrotic syndrome type 16

Organism: Homo sapiens
Source: Alliance of Genome Resources disease annotations
Evidence codes: IAGP association of genotype and phenotype

A familial nephrotic syndrome that has material basis in homozygous or compound heterozygous mutation in the KANK2 gene on chromosome 19p13.

Associated genes (1):
- KANK2 (KN motif and ankyrin repeat domains 2): implicated, IAGP

Identifier: DOID:0080272
Synonyms: nephrotic syndrome 16; NPHS16
Parent terms: is a autosomal recessive disease; is a familial nephrotic syndrome
